# OR8D4

Organism: Homo sapiens
Source: Harmonizome dataset Pathway Commons Protein-Protein Interactions
Set type: interacting protein
Association: protein-protein associations from low-throughput or high-throughput protein-protein interaction data
Measurement: association by data aggregation

olfactory receptor, family 8, subfamily D, member 4. Olfactory receptors interact with odorant molecules in the nose, to initiate a neuronal response that triggers the perception of a smell. The olfactory receptor proteins are members of a large family of G-protein-coupled receptors (GPCR) arising from single coding-exon genes. Olfactory receptors share a 7-transmembrane domain structure with many neurotransmitter and hormone receptors and are responsible for the recognition and G protein-mediated transduction of odorant signals. The olfactory receptor gene family is the largest in the genome. The nomenclature assigned to the olfactory receptor genes and proteins for this organism is independent of other organisms. [provided by RefSeq, Jul 2008] (NCBI Entrez Gene Database, 338662)

Genes (1):
BAG3

Link: http://www.ncbi.nlm.nih.gov/gene/338662
